# ZNF708

Organism: Homo sapiens
Source: Harmonizome dataset JASPAR Predicted Human Transcription Factor Targets 2025
Set type: transcription factor
Association: target gene-transcription factor associations predicted using known transcription factor binding site motifs
Measurement: association by computational motif search

zinc finger protein 708.  (NCBI Entrez Gene Database, 7562)

Genes (2500):
KRTAP5-11, CABP4, H4C15, USP9Y, TPSD1, PRKCSH, ANXA8L1, NPIPA2, PLCXD1, CLCF1, C1QTNF5, SH3BGRL, PODNL1, ENTHD1, CSF2RA, ALX4, PROC, MMP24OS, EBI3, BOLA2B, CXCL10, NUFIP2, ZNF761, H2AC11, GRK1,
SLC6A4, PITPNA, ADCY8, SFTPA2, MTUS2, KCTD11, KRTAP5-7, CYP3A7-CYP3A51P, TAC4, KRTAP5-10, EEF1D, TSPOAP1, PPP1R14A, ALPP, SULT2B1, KRTAP5-2, GLS2, DMAP1, ZNF763, TELO2, RBFOX1, FAM174C, DMPK, PDIA2, SHARPIN,
PLIN4, SLC39A13-AS1, BCL11B, UBL4A, LMNB2, OBSCN, LLGL1, PSG2, PCDH1, TSTD1, BOD1L1, CRISPLD2, S1PR4, WNT7A, NRG2, RAX2, AQP12B, TSPY10, RLN3, GNB3, SLC16A5, DUSP13B, SLC47A1, SLC38A1, CHRNA5,
CLDN3, RBBP8NL, TRIM6-TRIM34, SPNS1, SLC9A7, EN1, BCAP31, PRNP, FAM110A, TMTC2, FZR1, TAS1R3, GPR152, GREP1, TMEM250, SLC26A8, AURKAIP1, NT5C2, TACR1, STK39, SEC14L2, YPEL2, PRR23C, RABGEF1, ZNF486,
KRTAP10-11, IL16, IRGM, RBM14-RBM4, DPEP3, NAA25, TTLL10, SLC16A8, SLC22A13, CD7, P2RY8, OR1J2, LOXHD1, ABCG5, CSDC2, NGF, ENPP2, NUMBL, DUSP13A, SSR4, CALML6, HSPA14, CDNF, MSANTD7, KLK14,
GRID1, DCDC2C, LHFPL3, SMIM10L2B, TWIST1, TNFRSF18, PHAF1, SNRPD2, KYAT1, SLC25A23, NEXMIF, PROM2, SFTPA1, ZNF83, TNNI3, OPLAH, CEACAM8, SSH3, PXDNL, GPT, ADGRA1, PNKD, WFIKKN1, SCGB1C2, POLGARF,
TSPAN17, CLCNKA, NPIPA6, SH3GLB1, LEFTY2, INTS12, PPAN-P2RY11, TRIM27, MAB21L4, CYTH2, ABCC8, NPY4R2, SLC34A3, DOK7, GALNS, BEX2, DAZ3, DAZ1, OR52B6, SMIM44, UNC13D, IFNL4, GPR25, ANKRD9, MRLN,
ABHD6, GCFC2, CERS1, GOLGA8M, LRRC73, CD248, BATF3, TTLL11, SH2D3C, IPO13, HMX1, TREX1, NCAPG2, RASL11B, CORO2B, HELZ2, SLC9A5, PYDC1, ZNF395, RORA, GAS1, ZNF440, CABP2, SOX1, ATP8B1,
SCO2, MLXIPL, TNP2, RNF7, PPP2R3B, SLC25A6, RNASEH1, MYO1G, ABHD16B, ATP8B4, GARIN5A, KRTAP6-3, SRGAP2, IL10, WNT3, FGF11, MPP3, RIMBP3C, RIMBP3, DNAJC1, CYP2W1, NFAM1, DDTL, CAMK1, SEL1L2,
APOBEC3H, BORCS6, RHBG, TMEM52, CCM2, CTAG1A, EFNA3, CD247, RETN, CNKSR3, OR2V2, RSL24D1, AK8, HSPD1, PSG5, GRM6, MMP28, TINAGL1, GFAP, SBF1, PRSS53, APOC4, RBMY1D, NGB, DOK4,
CAVIN3, PNPLA5, LCA5L, GPR39, ZNF791, SYSRN, PROZ, SMIM39, LY6D, CDH15, NADSYN1, SBF2, ING3, ZSCAN21, PSG8, CENPX, ZRSR2, TLE5, CPT1C, BLMH, NPRL2, RASSF2, PRR20E, THEM6, SLC35E4,
CYP21A2, DCLK1, CST4, MUC12, RASGRP1, FBXO5, LYPD2, DAND5, DHRS13, STRA6, NPHS2, IFITM10, MROH6, CHST9, NPIPA8, SUMO2, ASPSCR1, CYB5B, FLNC, FKBP1A, AQP7, MTA3, RAB25, HGSNAT, SAMD1,
CHD4, RASGEF1C, LDLR, HNRNPU, ACTL7B, ABRA, TIGD7, SCART1, IRS1, POLR1D, DNM1, GDNF, PRSS58, KLC3, ADGRV1, FAM120AOS, RFX2, RAB11FIP4, MORN1, CCDC9B, POU2AF1, LGALS7B, STRIP2, BGLAP, ASPH,
TM7SF2, KBTBD7, HAMP, SLC6A20, WBP1, CCDC166, KBTBD6, PIP5K1B, ALPK2, TSPYL1, PHLDA1, TIRAP, CLEC4D, HRC, PRM3, SLC30A2, SORBS1, TSPAN32, FGF4, ZDHHC1, PRM2, DNAH3, MATN4, PPIF, TUBB,
CRIP3, SGK3, ZBTB18, TBC1D3G, ZNF69, FZD9, KCNG3, RASGRP2, MCTP1, FASN, ITM2A, RRP36, PDLIM2, THOC6, FAM90A1, H3C7, A3GALT2, HHIP, SLC52A3, CCDC78, CTBP1, VDAC2, GNRH2, RFTN1, RNF170,
SH3TC1, LCTL, PVALEF, SERPINA6, STK24, ZNF641, TAF11L7, SHISA9, BCAS1, SLC46A1, TRPT1, RABAC1, HRURF, DACT2, CEBPD, ARHGAP9, PIKFYVE, KCNJ18, SLC7A6OS, PRMT7, STAC2, RIC8A, KCNH1, ATL2, CCDC188,
CNRIP1, MTCL2, RPUSD4, SIRAL1, FEM1C, MYO1E, ARRDC1, SUSD2, KIF1C, RNF103, ACSL5, UBE2G1, EPS8L3, STUB1, PIWIL1, NEK6, NOP56, FDFT1, NDN, PDZRN3, H2AB2, EIF4A3, PDE4C, REEP5, ZDHHC6,
TTC39A, ASDURF, CITED2, NOTCH4, EPPIN, EPPIN-WFDC6, CORO1A, TCEAL6, EVPL, TPRX2, WNT9B, XPO1, FRMD4B, SLC8B1, CBX6, LCN9, SRMS, GFRA4, TRIM2, SH3GL3, DEFB127, CARD16, UBE2V1, DTD1, TUFT1,
LRP5, SLC30A5, DEPDC7, RERE, SNX20, ZNF512, PARP12, SRGAP2C, MEN1, B4GAT1, TCF23, RALGAPB, CDPF1, PCBD2, ZNF511-PRAP1, LRPAP1, MPZL2, CEND1, QTRT2, ANKRD62, VOPP1, WDR70, ST6GALNAC4, KCNG1, DDX24,
VPS72, URB1, CST2, MPPED1, BOK, NCAPD3, SPON1, ELOA2, HYAL2, CA9, LCAT, GKN1, PSG3, NUP43, SLC15A3, GLT1D1, UBE3C, PALM, TINF2, CLEC2L, TBC1D1, TCIRG1, ATP2A3, SAYSD1, NECTIN4,
COQ7, RNF6, UCMA, PLPPR3, ANKRD13D, ACOT9, TMEM86B, GDPD2, SSUH2, HNRNPC, MED14, IKZF1, SMIM46, SFRP4, B3GNT5, CA6, FBXO22, BRAT1, PPIAP39, NPLOC4, TMEM41B, PPP2R2C, NAALADL1, DNMBP, KRTAP20-2,
HES2, EIF4E3, KCNK3, MIURF, PRAM1, ARL15, RNASE3, PTPN6, CPNE1, ABTB2, MMP1, ZNF439, F5, PGLYRP3, LZTS1, FGFR1, KRTAP10-2, UBTD1, ARID3A, SLC22A6, NAT8, AP3S2, TRIM50, CR1, MOGAT1,
RALGPS1, CIMAP1D, POLR2L, DGKE, ABR, MUC6, CARS1, TXNRD3, DUOXA1, LTB4R, CIDEB, CNIH3, HEG1, OR2AT4, ZNF700, VILL, SLC9D1, LAMA4, ZNF155, RPS21-DT, GPR37L1, TMEM63A, SIGLEC14, GTPBP8, SIGLEC16,
SEPTIN9, CACNA1S, GUCY1B1, VAMP1, PRKRA, CACNG7, PJVK, RABEP1, FAHD1, MAGED4, TMEM221, CANX, HSD3B7, TMEM192, TRMU, FBN1, GALP, PRPS2, BEGAIN, PUM2, IQGAP1, CKM, SPATA4, ARPC4-TTLL3, DHCR7,
GDI1, ALOX12, PLEKHA4, ITM2C, VWA1, HNRNPD, TWF2, NPY2R, FAT2, NLRP2B, FLRT2, ARPIN-AP3S2, TMCO5A, HECTD1, PSG9, TSC22D4, ACSF2, C1QA, NLRC3, OPRK1, QPCTL, PITPNM1, SURF4, STKLD1, P4HB,
EPPK1, DES, GLG1, TM9SF1, PPP2R1A, ADCY9, RPL5, TREH, NANOS3, PTK6, GSDMA, VBP1, HMGN2, ENHO, CTRB2, ADAMTSL4-AS2, DMRT1, ZNF367, TMEM200C, CRACR2B, STK11, AXL, KRT78, PDE5A, MAP2K3,
SPRN, ZNF66, CCDC89, S100A6, RASAL3, CIMIP2C, ARHGAP45, SLC25A2, HIGD1A, MRPL36, RNF123, OSCP1, RHBDL1, MARCKSL1, PPP3CA, SEPSECS, MAGEL2, SORCS2, PTPRCAP, EID2B, ERICH1, CMTM5, KRTAP10-4, SLC25A3, COXFA4L2,
FCMR, SULT1C4, EPHB4, UPK1A, GFRA3, DRAM2, SNAI1, DYNC2I1, ZNF436, SIGLEC10, RHOT1, ZNF732, PNPLA4, LAGE3, HSF1, RABIF, PXMP2, ARRDC2, FGF22, CALB2, PPP1CA, AKAP7, ZNF90, GP9, DNAAF2,
DAAM2-AS1, MPV17L, NLRP3, RAP2A, GABRQ, FAM219A, CCDC69, PLCB2, FBXO32, MVB12A, KCNN3, PRAMEF13, S100A9, TRIM58, ZNF506, TBC1D3E, REX1BD, PTPN12, TBL2, UBE2L3, GMNN, HOOK2, SNX4, RADIL, IRF2BPL,
COMMD9, GPR78, ARL2, KRTAP22-1, ZMYND19, EDRF1, NCOA3, SULT1A3, GTF2IRD2B, ATP8B3, CCDC27, DNASE1L2, ARHGAP35, ICMT, CALCA, TAS2R41, CYB5R1, RASA2, CD151, CD81, PACSIN3, ITGB8, ZIM3, FAM131C, PDGFRB,
USP24, PCDH10, DDR2, LLGL2, SLC7A4, USH1C, STMN2, ACTL9, AKR7A2, SLC66A1, SERPINA9, MEAK7, TEX264, AIFM2, CPT1A, C5, MGAT4D, CNFN, PEMT, CIAO1, TMEM127, FAM131A, PYCR3, FDXR, GOLGA8B,
ZNF385B, PANK1, TUBB2A, TBX2, COL6A1, THBD, ATP6V0A1, TMEM255B, RNPEPL1, MED12, ZNF92, PITRM1, ZNF696, BMP8B, EPHB2, HNRNPUL2, IL25, IGFN1, MYO7B, SMIM22, SEPTIN12, PINK1, MAP2K7, KCNE5, NHLRC1,
KCNH3, SYT10, RPLP0, TMEM47, PCNX4, SPHKAP, OTUD4, GSTT4, ACAD9, LYSMD3, CLTCL1, DLGAP2, SLC49A3, POGLUT1, CDK20, CEP192, P4HA2, HERC3, NSMCE3, FSCN2, AP3D1, TEF, C1QTNF1, SYCN, TCAF2,
ZNF442, AGRP, IL3RA, CDH13, TMEM278, CACNB2, HOXB5, ANKRD36, QRICH1, TMEM80, SMIM38, ATG3, MYH9, PRAMEF14, PGP, GTPBP10, PKD1, MMP11, GALNT11, DENND1C, CATIP, MMEL1, ZFPM1, GPHRA, IFI35,
SSX2IP, KBTBD13, BEND4, FBXL8, RNF126, PRLHR, CLCN2, CTRC, FBXL2, RNF186, ZNF425, ZNF398, SOS1, TERT, DCTPP1, EBNA1BP2, NCALD, SOWAHC, BET1L, ADIRF, R3HDML, KRT79, RASL12, HYAL3, NAA80,
TNFRSF6B, PRAMEF8, DENND10, GJB5, CCNO, CHAMP1, PTPRE, NR2F6, PMF1-BGLAP, CCNDBP1, TBCK, TDRD12, GRK7, OR2Z1, FAM240C, PHACTR3, OR3A2, HOXA5, SERF2, ABCB6, FAABTP, ELL3, HECTD3, EIF6, CUZD1,
NDST4, GPHA2, C1QL4, PRR30, C4B, C4A, MYBPHL, ITGB7, KRTAP20-4, MOB2, SLFNL1, RUMY3, DCTD, DNAH1, CLDN18, NMU, LCE1A, COMMD8, ANGPT4, GINS1, SLCO2A1, SV2C, KCNT2, ZBP1, IFI27L1,
PLA2G4B, ANO1, OVOL1, VWA5B1, LHX3, RGS10, POU2F2, WDR59, NKX1-2, ETF1, GDAP1L1, ZNF680, ICA1, GPR87, SMIM41, IFT46, LKAAEAR1, DPH2, SEC23IP, FBXO46, TAOK3, SCN4B, TP53AIP1, MINDY4, COPZ2,
KLHDC4, H1-8, ILF3, YJEFN3, SLC25A37, ARAP3, GPS1, PRPH2, ZNF141, IGSF11, TEX55, PNPT1, KREMEN1, NRROS, STING1, MAP4, PRR35, MKX, TUBA3D, MEIOC, IL18BP, CCT3, LY6S, MKNK1, MOB3C,
SLC50A1, WNT4, DHX8, PCP2, KL, TRRAP, RAMP1, CD68, BTNL3, PLAG1, CRYBB1, SLC25A47, ADORA2B, ELOVL4, NELFE, SKIC2, SNAPC4, POTEF, SLC25A42, B3GALT4, MYO1H, TMPRSS4, SERPINA1, FAM167A, ALPG,
STK40, ASIC3, AK1, YWHAH, MYMK, GSTT2, OVCH1, SMARCC1, PLPPR2, TESPA1, SCNN1A, BHLHA9, COASY, ZNF189, MRPL50, LMO2, MAPK8IP1, SPANXN2, POU2F3, TNFSF8, SLCO4C1, ARFRP1, GXYLT2, NBPF11, PUDP,
SLC27A3, ZNF622, OTOS, GTF3C2, NDUFB7, GMPPB, RSPH1, RIPK3, RHBDF2, ZP4, FKBP6, LARP6, NFRKB, NEUROG2, SPON2, STAB1, SLC9A3, GLP1R, P2RY2, ACSBG2, LRP10, NSA2, ZNF43, MSMB, LENG9,
TRNP1, CHRFAM7A, XKR8, ZNF12, ENPP4, SUV39H1, PICK1, EVPLL, MRGBP, ERVMER34-1, RAB5IF, ZNF836, TNFRSF10B, PLEKHH1, ZNF324B, TMEM229B, CEP63, OXTR, LTBP3, MRGPRE, PFDN6, IGFBP1, TMEM145, KCTD16, SMKR1,
YIPF5, MYO5C, DEFB107A, DCUN1D2, SCGB1D1, EXOC3L4, CEBPE, TTC19, ZSWIM7, PTCRA, IL6R, TMEM132B, TMA7B, GINS2, CMIP, UPK3BL1, MIPEP, KCNH8, AMN, IRS4, SIGLEC5, CDX2, HAPLN3, TMEM170B, CYCS,
AHI1, PLPP7, UNC93B1, DHRS4L2, ATP6V0E1, CD9, ADM5, LINGO4, VIL1, TMX1, NALF2, CLPS, PCYT1A, INO80C, HOXD10, SLC16A3, PLXNA1, CDIN1, PGAM2, RBAK-RBAKDN, RAB3C, ABI3, MEOX2, ESRRA, SLC22A14,
CUX1, ELOVL5, CLDN19, PPP1R13B, ITGB1BP2, SSTR2, MIA, CLEC14A, B3GNT8, HEY1, TLE6, TEX13B, SMG9, PPP1R37, CNTNAP3, GATC, TRIAP1, HOOK1, LRIG1, IFT27, GLDC, CLDN9, CTRB1, ZNF85, CCL21,
PGLYRP1, MYO15A, CHD9NB, GPN1, XPNPEP3, SOX3, CD1B, CCL20, MEX3C, HID1, HIBCH, NTN1, GAS2L3, RARG, KRT9, PPP1R17, C1D, PROSER3, HSPB6, IGHMBP2, MRPL21, SIM2, ACKR4, ALDH2, ALG8,
LRRC41, GGT1, SDHAF1, ELL2, DPYSL5, ECM1, KCNIP3, AKR1C1, SEMA4A, TRADD, CDC25C, WT1, MECOM, TSSK1B, KRT6C, NINJ1, SLC51A, EFR3B, ZDHHC19, GNA15, CUEDC1, YIF1A, SPMIP4, GJD3, FBXL20,
NKAIN3, ZNF792, RASSF3, CDH5, KNCN, MYBBP1A, EEF1A2, MMGT1, CTSD, DCAF8L1, CNOT10, AREG, INPP5J, B3GAT2, LGALS3BP, FBXO2, ARF4, TRIM62, PLBD2, MFSD8, BLOC1S3, CALML5, APOBEC3B, KIF1C-AS1, TMEM203,
NDOR1, CCNJL, SH3RF2, ARMCX5-GPRASP2, GMDS, AIFM3, CAPRIN2, CLCN5, PLA2G10, GFM2, SECISBP2, LMBRD1, ACKR2, NBR1, GALNTL5, FANCC, GAD2, SPSB3, BDP1, H2AC1, HSBP1L1, CD96, PEX6, PDE8B, TIMM50,
RNASEH2C, FGF17, ATP6V1G2, FAM149B1, SMPD2, CELA3A, CDHR4, EPHA6, CATSPERG, SCOC, ADGRG4, PAQR4, KCNS2, ZNF736, DPYSL3, NEU2, TFG, KLKB1, GSTM1, GSTM5, MYH11, TMEM275, THUMPD1, TREML4, FXYD2,
HMCES, SACK1C, TBC1D10C, RHOD, JRK, CYBA, HCRTR1, ACD, SIGLEC7, UBL4B, PF4, SPATA17, SMDT1, RBL1, GEMIN5, HS1BP3, UBXN6, CCDC74B, ZNF474, ZNF475, GDF11, LDOC1, MAPRE3, CBY3, SMCHD1,
ANP32E, BOP1, LRRC14B, VSIG2, PKNOX1, GATA1, CCDC117, FLII, INAFM2, RAB10, SRC, TMEM87B, SORL1, ALOXE3, ABHD12B, C1QL2, TMEM230, ST3GAL2, YWHAG, REV1, PET117, TMEM43, LRP11, GHRHR, SYCE1,
JDP2, PTK7, GCH1, ZDHHC18, NQO1, CCDC17, MRPL37, ZNF407, RASAL2, WDR97, SPTBN5, GIPR, IL17RE, RGCC, TCF12, AFF4, RGS18, PLAAT3, SCRIB, PTAFR, FHIP1A, WNT10A, LBX1, PPM1F, SLC44A3,
CDC6, CDRT15, ASPRV1, TXLNG, ZNF212, GPNMB, CALN1, KIFBP, LSM3, CDC42EP2, ZDHHC8, ATG7, TONSL, MNMIP1, SAFB2, MAGEB17, MRPL38, STARD9, FAM3A, MICAL3, CD8B2, CBFA2T2, AGTRAP, ACAP2, TRIM74,
LRRC8E, TLCD4-RWDD3, NPTXR, GALK1, BAG2, RBM10, SPCS1, EPS15L1, HMCN2, CFB, SIGLEC12, BHLHE23, SLURP1, ZNF57, EFCAB12, BIRC2, FKBP10, P3H4, EPX, MON2, P2RY6, MOB3A, PAG1, MESP1, NUTF2,
MTMR9, DPH7, TNFRSF10C, TBC1D3K, DUT-AS1, ZNF107, NDUFV3, CPT2, TUSC1, URI1, FBLN2, PRIMA1, GLYAT, CCER2, NR4A3, OGDHL, STRBP, GGT7, SOWAHB, NOP14, GRK4, ZNF429, KIF15, NLRP12, RNF135,
BAK1, ATG16L2, MUC20, FTCD, KRT16, GIT1, MUSTN1, SELENOO, MOGAT3, CHP2, SLC5A9, CACNA1D, RFLNA, TMEM9B, TYK2, SEMA4G, LRG1, ZNF783, FLT1, PCARE, EDIL3, DPY19L2, PHF21A, PRR23D2, SLC1A6,
CCM2L, ANPEP, BSND, UQCRQ, SVIL, SLC4A8, HAGHL, TMEM151A, DPP8, RIMBP2, LCE1D, CBFA2T3, ZNF420, FIRRM, RAB40C, VCAN, TUBB3, NDUFB2, PIM2, TNFSF13, IL17REL, PAQR7, HMGN5, MYD88, ACY3,
PPIL4, ZNF260, TTC4, DCTN6, CYP11B1, PLAAT2, CLSPN, MEGF8, AMFR, ITPKA, ZNF28, CNTNAP3B, PRKAR2A, PHGDH, ATG16L1, LCNL1, BAIAP2L2, RABL3, TULP4, DOCK3, GRID2, RCAN2, AASS, APOBEC4, FRMPD1,
WIPF1, RLN1, RLN2, PSG11, OR2AG2, NKX2-1, FBXW12, SFR1, PSG7, ZNF582, TAGAP, TANK, RPL7A, MED22, F2RL3, R3HDM2, CLIC4, SMIM32, ZNF860, SLC25A1, FOXJ3, HEXIM1, PTRH1, NSMCE4A, ZDHHC11B,
SACK1G, GPR31, PPP2R5B, APOBEC2, NDUFA2, RAB6B, RTRAF, PKN1, C2CD2, DHTKD1, SLC7A14, STX2, TBX10, TSPYL5, MARCHF10, PPP1R42, ANKRD18B, LGR4, EMID1, STK4, KCNN4, TUBGCP5, BOLL, FAM86B2, FAM86B1,
BACC1, EMC3, COG7, CORO7-PAM16, ERICH5, RAP1GAP2, YIPF2, RNF145, RPS4X, TXN2, EIF4EBP3, FADD, CAMKV, OTOF, ANKRD39, SLC27A4, SLC2A1, FXYD6-FXYD2, MIOX, CGREF1, ZNF638, SLC16A14, CDK5RAP3, JKAMP, TMEM82,
L3HYPDH, FREM2, ZNF888, COPS2, PARD3, CHD6, TRPC4AP, SCYGR5, RBM38, EEF1AKMT4-ECE2, ACTR3C, ARHGEF40, SLC25A27, RAP1GDS1, CYP39A1, HECW2, NUDT4, H3C13, CAVIN2, H2BC4, STXBP1, PLA2G4C, LHX1, PDCL3, NHERF1,
ANKRD34B, SLC16A2, WRAP73, RPS5, PSAPL1, PRKAR1B, RAB21, MYO1D, IL15RA, TAF11L9, TAF11L10, SPATA20, ZNF287, MFHAS1, FBXO30, KCNJ3, GPR3, ARF3, SBNO2, MS4A5, XYLT1, USP5, SHISAL1, BTBD19, RTN1,
TXNDC16, CFAP97D2, ZNF678, PNRC2, PATE1, LOC390937, RAB4B, AP1G2, DACT3, MAMDC4, RSPH6A, BLVRB, LAMTOR2, RNF223, TRIM17, MAP3K3, SARDH, SYT5, CPA1, ZFYVE1, PTPMT1, CEP104, COQ8B, TMEM184A, CFC1,
TASOR2, KCNA5, FCHO1, TXNDC15, DDX55, MX1, SIRPA, ZC3H7A, FEM1B, ARFGAP3, PKMYT1, LSM11, SERPINB7, CYRIA, SNTB2, PPA1, DHX37, MLEC, RIMKLB, UGT1A6, ERLIN1, SGCA, TAOK2, ERC2, KCNJ14,
MOSMO, IL6ST, DESI2, DEFB118, ZFP82, SH3RF1, STRA8, GUCY1A2, PEX14, SOST, HAUS4, SNRPB, PRPF19, PTBP1, ADAMTSL4, PTTG1, SMAD7, GPX4, RPL29, SRRM5, NETO2, COG8, IQGAP2, HOXC9, SETD2,
SCYGR1, ADRA2B, ZKSCAN4, MYOCOS, PIWIL3, ATP2B4, KRTAP24-1, THSD8, INS-IGF2, PPP4R2, INS, VCP, CDH2, SYT3, PRELID1, PCYT2, TRIO, NBPF1, ERLN, VAPB, REPS1, DOC2A, ZFR2, LRRC14, RRAGC,
HEBP2, FBXL13, TTC39B, FANCE, C8B, CACNA2D4, INSM1, KDM5B, GCNT2, AKR1A1, SRP9, SNX19, METAP1, TTC9C, MAGEC2, FN3K, RASL10A, RSPO4, CATSPER1, SOX2, ZNF668, CNNM4, THRB, ZNF256, BARX1,
TJP1, CHCHD10, DIP2A, ENTPD5, ZNF219, NANS, CEL, POLK, HLF, ZNF726, PDE4A, GNB1L, RTL10, XAGE3, LCK, ENTREP2, L3MBTL4, ZNF414, GLMN, ZNF692, MKI67, IRX6, UBE2Z, ZNF646, ACVR1C,
FNIP2, VPS28, ALDH3B1, MSANTD1, SPRY4, FIBP, SPAG9, NUPR2, INA, RPS28, HOOK3, USP48, NDUFB10, BCAR3, PRKCQ, CPLX3, DDX54, PLA2G6, RIMS1, KLF4, INTS4, KDM6A, MLYCD, GALE, CFAP251,
SPMIP9, NTN3, KCNB1, CTIF, SH3D19, PSG6, CEACAM20, DHX58, LZTS3, CDCA3, TIMM17B, KLK6, ZGLP1, AADAT, CLSTN3, FBXL5, OXT, VSTM4, AIRE, ZFP41, NEUROG1, ARHGAP30, DHX33, SPRR5, KLHL13,
DET1, CERS3, MKLN1, ZBED11, NADK, COL9A3, BECN2, RWDD1, KLHDC7B, PCDH11Y, STMP1, FREY1, LRRC8B, SGPP2, AADACL3, AURKB, ANXA2R, SP140, ALG10B, SAA2, FA2H, SIX4, ZNF26, EXTL1, CALCOCO2,
HTATSF1, NDRG2, UROD, PNPLA6, FAM89B, RABL6, EMC10, MS4A6E, MPHOSPH6, ZSCAN16, HTR2C, HARS1, PCDHGC4, TAS1R1, HRCT1, GAB3, SEZ6L2, SBK3, PLCH1, HYOU1, SNX5, ABHD12, FAM25G, ZBTB14, ELMO1,
PRSS48, ACVR2B, EVA1B, STOX1, ETV7, PAX9, LIM2, TBCCD1, KRTCAP3, AGA-DT, MICALL2, LDB2, MST1R, SLURP2, CHADL, TM4SF19, ARSI, OSGEP, TOX4, CYP11A1, MCCC1, FLNA, ORAI3, SLC2A2, MUC17,
TM9SF2, OR10H2, SPMIP6, TFEB, MCMBP, VN1R2, CRYBB2, TIPE3, CCT8L2, ZC3H12A, MPPE1, UCHL5, ADGRL2, PIGZ, TNFRSF21, CLPSL1, LOC107985101, NOTUM, HHIPL1, SUDS3, OLFML2A, MYOM2, VGF, PKHD1L1, RDH8,
FOXP4, SPINK4, TNNT1, FAM20A, KCNB2, DEFB4B, LIMS2, GPRIN1, ZNF750, ONECUT3, NGEF, RBMY1B, CAPN11, FUS, CA12, TBCEL, CAPN9, LINC02854, ELOF1, MANBA, BRF2, WNT5B, SMOC1, DAB2IP, ZNF33A,
IL27RA, BAIAP3, SNCA, ELF3, TMC6, ZBTB12, ONECUT1, KLHL33, USH2A, TSFM, HPGDS, COL27A1, EIF1, ITPR3, XPR1, NFE2, COPZ1, ZNF529, FOXB1, NIPA1, UBR2, CPXM1, PSMD5, MAGI2, LTBR,
BCAR1, ANKS4B, GLDN, SNX12, DCLRE1A, NHLRC2, ZNF382, FRG2B, FRG2, FAM174A, ARPC2, CCDC180, ZNF600, SOX14, SLAMF9, RNASE12, CSPG4, MTHFSD, DCK, RBPMS, DEFB131B, DEFB131A, BIRC7, UCN, ZNF23,
MZB1, SLCO3A1, LAPTM5, MPZ, YDJC, NR4A1, TMED9, MRPL14, GORASP1, QTRT1, SEPTIN1, ZAR1L, AKR7L, KHDC4, PREX2, STXBP2, KLHL9, KRTAP10-10, DISP1, SLC26A2, CYP4A22, TDRP, LIN7C, TAPT1, MAPDA,
SLTM, LCMT2, GSTT2B, EFCAB8, HGFAC, SLC35D3, BICD2, PPP1R35, CRELD2, SEBOX, PRR5-ARHGAP8, HIF1A, ULBP1, IGFBP4, NEFH, CEACAM4, GCGR, LYN, ZNF2, AHSG, PEX10, DDX19B, AARS1, AGPAT2, GTF3A,
WDR72, TMEM238, RPL28, NUTM2E, NBPF4, APOBR, ADAMTS16, UMODL1, ARHGEF39, SCAP, TSPAN14, EPHA5, ZXDB, CDC42EP3, BTNL2, MAF1, TIPE1, INCENP, SDHC, SIRPB2, CTSG, CXCL14, INSC, TIMP3, N4BP3,
RGS12, BCLAF3, FAM209B, CNPPD1, ADGRG6, TPM1, TSPAN4, ACP4, INTS15, TM4SF5, CACTIN, NPPA, AMDHD1, MAP3K11, CABP5, AMOTL2, PNOC, TPI1, RAMP2, LTB, TFF3, WDR90, TMUB2, ZNF292, NUDT19,
PRSS55, B4GALNT3, FN1, APOBEC3G, MIER3, CTPS1, TAGLN, CEP112, ZNF547, LRRC15, CD80, CSF1R, OR5L2, CDY1B, CDY2B, UBTFL1, UGP2, CARMIL3, ZNF593OS, VIPR1, PARVB, RTL6, MMP21, HSD17B1, NECAP1,
GJA10, PLA2G15, FSIP1, RFC4, ZBTB9, CNPY4, TMEM143, ATRIP, LEP, PCLO, ST13, MRGPRF, CELSR3, NPHP4, LIN37, WSCD1, OLA1, SLC6A19, RSPH3, WDR6, CCL15, SAP30L, SPIN4, IRF2, ANKAR,
NCOA2, ZNRF1, MROH2A, SHOX, SGMS1, SEC13, SLC9A2, STMN3, ABHD8, SMURF1, ABCA2, KHDRBS3, ACE, ZNF827, MEGF9, SLC35G5, TSPEAR, NXPE2, ULBP2, NDRG3, VMAC, STPG3, JUN, WASHC2A, BTBD6,
UNC5A, NBEAL2, SACK1E, DRC1, CISD1, GOLT1A, NCAN, ODAD3, PGPEP1, RAP2C, RORC, ZNF75A, MRPL23, MAT2B, RPS19, BIK, NRGN, SLC25A29, DPAGT1, IL19, SLC2A4RG, DNAJC14, MSS51, TAFA3, BPIFB6,
OR2V1, ADGRF5, NUP214, ALPK3, SBDS, DRP2, EHD1, SYT12, SCMH1, MOCOS, GRK3, CIMIP2B, ENTPD1, TMEM150A, USP32, MCUR1, AQP10, IQCB1, WNT8B, ANKRD2, KCNE3, SYNPR, CPAMD8, CMC4, ZNF497,
MEIKIN, TAPBPL, FAM199X, CDH17, GUCY2D, RNF152, BRD3, AK2, HSPA12B, RNF113B, BHLHA15, GOLGA2, APOL1, PLK5, AMBRA1, CHAC1, CRB2, TNFSF12-TNFSF13, SCRT1, TPRN, EIF2D, ADRA2A, SSC5D, KCNC2, HDDC3,
ITSN2, SIK2, TNFRSF25, PDZD11, FBLIM1, CTRL, DDB1, ARMCX4, UNC5B, UNC5CL, SYNM, IER5L, FAM234B, SCYGR10, DNAH5, CNIH2, MADD, TMEM74B, TMEM101, MAS1L, PLEKHN1, OSBPL2, EID2, KPRP, PCNX1,
NXPH2, SLC2A8, KNDC1, SMIM43, KCNH4, ZNRF2, MYH7B, RASD1, SCN9A, EFHD2, COPS7B, REEP1, SMOX, WNT3A, KCTD9, NAPSA, CCDC40, TPSG1, CXCL16, RACK1, ZNF519, LRRC17, DEF8, MAPRE2, SCGB1D2,
CEP72, PEPD, GLRB, DUS2, HAO2, GNPDA1, SHANK3, CHIA, BRINP3, TF, ALAS1, FAM178B, LEKR1, DSCAML1, HSD11B2, ASPG, NUBPL, BUB1B, ZNF416, ARHGEF17, FRMD1, PANO1, RPAP3, FBXW10B, IFT70B,
PCSK1, KIRREL1, RASSF1, CCL13, NSD1, RALA, CYP24A1, EEA1, GPT2, AAR2, STARD10, PFDN5, VWA5A, CDH23, TCTN1, OR6B3, PEX26, TNS1, YWHAZ, GSG1L2, PCDHGA8, PLD4, ADIG, HTR3A, PTDSS1,
LRATD2, NEFM, CST3, LGI3, SFTPC, CYP2A7, CCDC61, CRYBG1, SLC6A7, SF1, GLT8D1, ITGB2, ZIC3, RD3L, DNAJC11, FBXL7, E2F3, PAPOLA, KRABD5, HAUS7, P3H1, BLTP1, ART3, NUTM2F, IMPDH1,
ISX, MTERF3, GPR26, DNAAF5, INCA1, FAM133A, HNRNPA1, CBX5, OR2G2, RNF19A, CCDC200, AGBL4, PLRG1, GPRASP2, PCSK7, NT5C1A, NAF1, CHRNG, GOLGA6L6, GOLGA6L1, GOLGA6L24, GOLGA6L26, TMED2, DLX2, PTGIS,
PPIL2, SP100, UBR4, RIPPLY1, B4GALT2, MACROD2, COMMD10, CRELD1, LIPT2-AS1, DCST2, DCST1, SLC25A21, SMPD4, SIGLEC1, ALCAM, FSTL3, GPR157, RFX3, SSTR5, LONP1, PNRC1, NSUN6, ARL5B, KLHL31, VPS26C,
AKR7A3, DDA1, CASP2, RALGAPA2, HSF4, TEKT4, HSD17B6, CXCL11, NECAB3, KLHL7, CALY, CSAD, ZNF740, WDR17, SCYL3, TBC1D32, SWAP70, CNEP1R1, RAB42, S100P, PSMB11, ESX1, PINX1, DDX27, RIN3,
TBC1D25, REXO2, NPIPB6, ATRNL1, RAB3IL1, ZDHHC14, COX19, CLDN14, ABCB10, MEGF11, TMEM234, ACVR2A, SDCBP2, SLC17A9, SRRM4, ATXN2, ALOX15B, SREBF1, SLPI, CHCHD4, SEPTIN3, ARHGAP6, ZNF841, RAD9A, COXFA4,
PSTPIP1, WFDC13, ENG, NANOS2, XPC, ANXA9, LMAN2L, GSDME, SMYD3, CHST12, EXT1, AKR1B1, MAFB, COLEC12, KRTDAP, DHRS2, ZNF358, SCGB3A1, CYB5D1, CARD10, NKX2-4, EMILIN3, VDAC1, TSPAN18, SLC68A1

Link: https://ncbi.nlm.nih.gov/gene/7562
